Relations of Homo sapiens TMEM8B in curated interaction databases, through Pathway Commons

TMEM8B interacts with ARHGDIB (BioGRID) [PMID 33961781]; ATXN1L (BioGRID) [PMID 16713569]; CHRM2 (IntAct/BioGRID) [PMID 28298427]; EZR (HPRD) [PMID 15498789]; HNRNPL (BioGRID) [PMID 28611215]; TOP3B (BioGRID) [PMID 35748872].